# hsa-miR-4499

Organism: Homo sapiens
Source: Harmonizome dataset TargetScan Predicted Conserved microRNA Targets
Set type: microRNA
Association: target gene-microRNA associations predicted using conserved miRNA seed sequences
Measurement: association by computational motif search

Genes (160):
MANEA, ANKRD44, AQP4, SETBP1, NIPBL, VCF1, CLK1, PANK2, RBM5, CASD1, ZMAT1, HK2, TMX1, ECT2L, ZNF697, GRM3, AKIRIN2, AKT3, HERC3, FAM204A, UBE2E1, PLXNA4, LAMTOR3, ILRUN, SMARCAD1,
RANBP17, RBM38, CDK14, UBE2W, PPM1D, PHACTR4, SPINK5, POU3F2, KIAA0408, NR2C2, PDPK1, SKA1, RNF4, PHF21A, PTPRH, GPR68, HSPA9, RYBP, ZNF583, INA, SREK1IP1, GMFB, NPL, CA5B, TFDP2,
PGAP1, MAP3K20, NOLC1, PAIP2B, SOX6, PURB, ZKSCAN2, TNPO1, CPM, ABCE1, SLC6A6, FOXG1, RALGPS1, FOXO3, YTHDF3, ARHGAP23, SLC26A2, SOX2, USP25, ZNF576, C7, TSPAN3, TRA2B, RNF114, KBTBD12,
PFN2, FBXW7, CLASP2, PPFIA1, RTF1, MYL1, CTCF, NPAS3, CIT, KLF12, PTGER3, YTHDC1, RPRD2, FXR1, PCSK1, NKX2-1, UBE2Z, ARFIP2, DTX3, BAZ2A, MKNK1, ZNF362, CDYL2, SEC24C, CDK13,
CACNB2, TANC2, PTPRS, TTBK1, SOX11, UBR7, TOB2, ZNF24, KITLG, NCOA2, CALCR, MAP1B, ZFAND5, GABRA4, CHST13, ZNF609, TRIM3, PCNX1, SLC11A2, POU4F1, CDIP1, PDE4D, SOX13, PCLO, CLEC5A,
IDE, ITGB3, GRPEL2, GRIA4, SP3, ZKSCAN1, CPD, ADISSP, MED12L, BCAT1, MAP3K2, FBXL20, MAF, FAM169A, MTF1, TP53INP2, MTCL3, CHTF8, TUFT1, SRRM4, ACVR2B, BTBD7, MAVS, NAV3, BNC2,
NUFIP2, PTGR3, HNRNPU, EIF5, TRPS1, PRKAA2, INSR, MLLT6, RC3H1, TTC28

Link: http://www.targetscan.org/cgi-bin/targetscan/vert_70/targetscan.cgi?mirg=hsa-miR-4499
